Organism: Homo sapiens
Source: Enrichr library DisGeNET
Set type: genes associated with a disease
Resource: https://www.disgenet.org

Genes (123):
- AHR (aryl hydrocarbon receptor)
- APEX1 (apurinic/apyrimidinic endodeoxyribonuclease 1)
- APOBEC3B (apolipoprotein B mRNA editing enzyme catalytic subunit 3B)
- B4GALT2 (beta-1,4-galactosyltransferase 2)
- BCL2 (BCL2 apoptosis regulator)
- BIRC5 (baculoviral IAP repeat containing 5)
- BMP7 (bone morphogenetic protein 7)
- CASP8 (caspase 8)
- CCND1 (cyclin D1)
- CD80 (CD80 molecule)
- CDC42 (cell division cycle 42)
- CDH1 (cadherin 1)
- CDK2AP2 (cyclin dependent kinase 2 associated protein 2)
- CDKN1A (cyclin dependent kinase inhibitor 1A)
- CDKN1B (cyclin dependent kinase inhibitor 1B)
- CDKN2A (cyclin dependent kinase inhibitor 2A)
- CLPTM1L (CLPTM1 like)
- CMTM7 (CKLF like MARVEL transmembrane domain containing 7)
- CRAT (carnitine O-acetyltransferase)
- CSF1 (colony stimulating factor 1)
- CTNNB1 (catenin beta 1)
- CTNNBL1 (catenin beta like 1)
- CXCL10 (C-X-C motif chemokine ligand 10)
- CYP1A1 (cytochrome P450 family 1 subfamily A member 1)
- DLG1 (discs large MAGUK scaffold protein 1)
- DOC2B (double C2 domain beta)
- E2F1 (E2F transcription factor 1)
- EDN1 (endothelin 1)
- EGFR (epidermal growth factor receptor)
- EPAS1 (endothelial PAS domain protein 1)
- ERCC1 (ERCC excision repair 1, endonuclease non-catalytic subunit)
- ETS1 (ETS proto-oncogene 1, transcription factor)
- FANCF (FA complementation group F)
- FGFR3 (fibroblast growth factor receptor 3)
- FHIT (fragile histidine triad diadenosine triphosphatase)
- FOSL1 (FOS like 1, AP-1 transcription factor subunit)
- GHR (growth hormone receptor)
- GIT1 (GIT ArfGAP 1)
- GSN (gelsolin)
- GSTM1 (glutathione S-transferase mu 1)
- GSTT1 (glutathione S-transferase theta 1)
- HES1 (hes family bHLH transcription factor 1)
- HIF1A (hypoxia inducible factor 1 subunit alpha)
- HLA-A (major histocompatibility complex, class I, A)
- HLA-DPB1 (major histocompatibility complex, class II, DP beta 1)
- HLA-DPB2 (major histocompatibility complex, class II, DP beta 2 (pseudogene))
- HRAS (HRas proto-oncogene, GTPase)
- ID1 (inhibitor of DNA binding 1)
- IL17A (interleukin 17A)
- IL1B (interleukin 1 beta)
- IL6 (interleukin 6)
- JAK2 (Janus kinase 2)
- KMT2A (lysine methyltransferase 2A)
- KRAS (KRas proto-oncogene, GTPase)
- LAMP3 (lysosome associated membrane protein 3)
- LAMTOR2 (late endosomal/lysosomal adaptor, MAPK and MTOR activator 2)
- LUM (lumican)
- MGMT (O-6-methylguanine-DNA methyltransferase)
- MIR214 (microRNA 214)
- MMP2 (matrix metallopeptidase 2)
- MMP7 (matrix metallopeptidase 7)
- MMP9 (matrix metallopeptidase 9)
- MSMB (microseminoprotein beta)
- MST1 (macrophage stimulating 1)
- MTHFR (methylenetetrahydrofolate reductase)
- MTOR (mechanistic target of rapamycin kinase)
- MYC (MYC proto-oncogene, bHLH transcription factor)
- NFE2L2 (NFE2 like bZIP transcription factor 2)
- NOTCH1 (notch receptor 1)
- NOTCH2 (notch receptor 2)
- PAX1 (paired box 1)
- PCDH10 (protocadherin 10)
- PCNA (proliferating cell nuclear antigen)
- PDZK1IP1 (PDZK1 interacting protein 1)
- PIAS3 (protein inhibitor of activated STAT 3)
- PIK3CA (phosphatidylinositol-4,5-bisphosphate 3-kinase catalytic subunit alpha)
- PLXNB1 (plexin B1)
- POU4F1 (POU class 4 homeobox 1)
- PRKN (parkin RBR E3 ubiquitin protein ligase)
- PTEN (phosphatase and tensin homolog)
- PTGS2 (prostaglandin-endoperoxide synthase 2)
- RARB (retinoic acid receptor beta)
- RPP14 (ribonuclease P/MRP subunit p14)
- S100A9 (S100 calcium binding protein A9)
- SERPINE1 (serpin family E member 1)
- SF3B6 (splicing factor 3b subunit 6)
- SLC12A9 (solute carrier family 12 member 9)
- SLC5A1 (solute carrier family 5 member 1)
- SLC7A1 (solute carrier family 7 member 1)
- SMAD2 (SMAD family member 2)
- SMAD4 (SMAD family member 4)
- SOCS1 (suppressor of cytokine signaling 1)
- SOX1 (SRY-box transcription factor 1)
- SOX9 (SRY-box transcription factor 9)
- SPAG9 (sperm associated antigen 9)
- SRSF1 (serine and arginine rich splicing factor 1)
- SRSF2 (serine and arginine rich splicing factor 2)
- STAT3 (signal transducer and activator of transcription 3)
- STK11 (serine/threonine kinase 11)
- SUB1 (SUB1 regulator of transcription)
- TERT (telomerase reverse transcriptase)
- TGFB1 (transforming growth factor beta 1)
- TLR9 (toll like receptor 9)
- TMPRSS13 (transmembrane serine protease 13)
- TNC (tenascin C)
- TNF (tumor necrosis factor)
- TOP2A (DNA topoisomerase II alpha)
- TP53 (tumor protein p53)
- TRPV6 (transient receptor potential cation channel subfamily V member 6)
- TSPAN1 (tetraspanin 1)
- TYMS (thymidylate synthetase)
- UCHL1 (ubiquitin C-terminal hydrolase L1)
- UCHL3 (ubiquitin C-terminal hydrolase L3)
- UCHL5 (ubiquitin C-terminal hydrolase L5)
- VEGFA (vascular endothelial growth factor A)
- WIF1 (Wnt inhibitory factor 1)
- WNT11 (Wnt family member 11)
- WNT2 (Wnt family member 2)
- WNT5A (Wnt family member 5A)
- YY1 (YY1 transcription factor)
- ZMAT3 (zinc finger matrin-type 3)
- ZNF350 (zinc finger protein 350)
- ZNF582 (zinc finger protein 582)

Gene list: Uterine Cervical Neoplasm
